Organism: Sus scrofa
Source: Gene Ontology annotations
Aspect: biological process
Evidence codes: IEA electronic annotation

Genes annotated directly (2):
- ASS1 (argininosuccinate synthase 1): involved in, IEA
- NFE2L2 (NFE2 like bZIP transcription factor 2): involved in, IEA

GO term: cellular response to laminar fluid shear stress
Any process that results in a change in state or activity of a cell (in terms of movement, secretion, enzyme production, gene expression, etc.) as a result of a laminar fluid shear stress stimulus. Laminar fluid flow is the force acting on an object in a system where the fluid is moving across a solid surface in parallel layers.
Identifier: GO:0071499
Parent terms: is a response to laminar fluid shear stress; is a cellular response to fluid shear stress
